Organism: Homo sapiens
Source: miEAA, TransmiR Transcription factors precursor

microRNAs (3):
hsa-mir-12136, hsa-mir-548d-1, hsa-mir-548aw

microRNA set: ZBTB10
